Organism: Xenopus laevis
Source: Gene Ontology annotations
Aspect: biological process
Evidence codes: ISS sequence or structural similarity

Genes annotated directly (2):
- scamp5.2.L (secretory carrier membrane protein 5 gene 2 L homeolog): acts upstream of or within, ISS
- scamp5.2.S (secretory carrier membrane protein 5 gene 2 S homeolog): acts upstream of or within, ISS

GO term: positive regulation of calcium ion-dependent exocytosis
Any process that activates or increases the frequency, rate or extent of calcium ion-dependent exocytosis.
Identifier: GO:0045956
Synonyms: up regulation of calcium ion-dependent exocytosis; up-regulation of calcium ion-dependent exocytosis; upregulation of calcium ion-dependent exocytosis
Parent terms: is a regulation of calcium ion-dependent exocytosis; is a positive regulation of regulated secretory pathway
Regulates: positively regulates calcium-ion regulated exocytosis
